Organism: Homo sapiens
Source: miEAA, GO Annotations indirect mature

microRNAs (204):
hsa-miR-4731-5p, hsa-miR-1910-5p, hsa-miR-4485-5p, hsa-miR-6773-3p, hsa-miR-3166, hsa-miR-302d-3p, hsa-miR-6843-3p, hsa-miR-4470, hsa-miR-4709-5p, hsa-miR-6862-5p, hsa-miR-4693-3p, hsa-miR-5089-5p, hsa-miR-6516-5p, hsa-miR-545-3p, hsa-miR-6808-5p, hsa-miR-6506-5p, hsa-miR-6838-5p, hsa-miR-5589-5p, hsa-miR-302c-3p, hsa-miR-16-5p, hsa-miR-17-5p, hsa-miR-29a-3p, hsa-miR-106a-3p, hsa-miR-548aa, hsa-miR-3688-5p,
hsa-miR-107, hsa-miR-450b-5p, hsa-miR-520b-3p, hsa-miR-3682-5p, hsa-miR-93-5p, hsa-miR-1301-3p, hsa-miR-4789-5p, hsa-miR-4510, hsa-miR-127-3p, hsa-miR-7845-5p, hsa-miR-373-5p, hsa-miR-29b-3p, hsa-miR-548as-3p, hsa-miR-3133, hsa-miR-424-5p, hsa-miR-302b-3p, hsa-miR-640, hsa-miR-4514, hsa-miR-4688, hsa-miR-4743-3p, hsa-miR-4719, hsa-miR-520c-3p, hsa-miR-373-3p, hsa-miR-4692, hsa-miR-2467-3p,
hsa-miR-6743-5p, hsa-miR-6856-5p, hsa-miR-122-3p, hsa-miR-372-3p, hsa-miR-1185-2-3p, hsa-miR-548an, hsa-miR-3150b-3p, hsa-miR-4703-3p, hsa-miR-1277-5p, hsa-miR-1193, hsa-miR-4722-3p, hsa-miR-6785-5p, hsa-miR-4270, hsa-miR-371b-5p, hsa-miR-433-3p, hsa-miR-4667-3p, hsa-miR-4793-3p, hsa-miR-202-5p, hsa-miR-149-3p, hsa-miR-497-5p, hsa-miR-497-3p, hsa-miR-4279, hsa-miR-103a-3p, hsa-miR-5197-5p, hsa-miR-619-5p,
hsa-miR-449c-5p, hsa-miR-1261, hsa-miR-3130-3p, hsa-miR-106b-5p, hsa-miR-526b-3p, hsa-miR-2682-5p, hsa-miR-1281, hsa-miR-6077, hsa-miR-6893-5p, hsa-miR-520h, hsa-miR-4739, hsa-miR-421, hsa-miR-1224-3p, hsa-miR-185-5p, hsa-miR-6883-5p, hsa-miR-208a-5p, hsa-miR-4728-5p, hsa-miR-3065-3p, hsa-miR-6721-5p, hsa-miR-4506, hsa-miR-1827, hsa-miR-3688-3p, hsa-miR-1321, hsa-miR-6782-3p, hsa-miR-650,
hsa-miR-520d-3p, hsa-miR-7106-5p, hsa-miR-302e, hsa-miR-4281, hsa-miR-7156-3p, hsa-miR-1225-5p, hsa-miR-3663-5p, hsa-miR-3612, hsa-miR-6133, hsa-miR-4306, hsa-miR-3194-5p, hsa-miR-4790-3p, hsa-miR-544a, hsa-miR-4695-5p, hsa-miR-486-3p, hsa-miR-548ap-3p, hsa-miR-4773, hsa-miR-6129, hsa-miR-1324, hsa-miR-616-5p, hsa-miR-6754-5p, hsa-miR-15b-5p, hsa-miR-1-3p, hsa-miR-676-3p, hsa-miR-4801,
hsa-miR-6857-5p, hsa-miR-3671, hsa-miR-4802-3p, hsa-miR-1251-3p, hsa-miR-4705, hsa-miR-4756-5p, hsa-miR-548h-3p, hsa-miR-6807-5p, hsa-miR-6747-3p, hsa-miR-4275, hsa-miR-548ac, hsa-miR-1185-1-3p, hsa-miR-195-5p, hsa-miR-548z, hsa-miR-26b-5p, hsa-miR-3121-5p, hsa-miR-4253, hsa-miR-1249-5p, hsa-miR-6790-3p, hsa-miR-548t-3p, hsa-miR-208b-5p, hsa-miR-548d-3p, hsa-miR-548bb-3p, hsa-miR-3714, hsa-miR-1244,
hsa-miR-6131, hsa-miR-6848-3p, hsa-miR-6511a-5p, hsa-miR-512-3p, hsa-miR-490-5p, hsa-miR-371a-5p, hsa-miR-15a-5p, hsa-miR-302a-3p, hsa-miR-6849-3p, hsa-miR-215-3p, hsa-miR-328-5p, hsa-miR-5683, hsa-miR-6888-3p, hsa-miR-6127, hsa-miR-503-3p, hsa-miR-432-3p, hsa-miR-20a-5p, hsa-miR-6727-3p, hsa-miR-940, hsa-miR-4481, hsa-miR-4450, hsa-miR-1245b-3p, hsa-miR-4441, hsa-miR-4644, hsa-miR-34b-5p,
hsa-miR-372-5p, hsa-miR-4722-5p, hsa-miR-6758-5p, hsa-miR-378a-5p, hsa-miR-520a-3p, hsa-miR-186-5p, hsa-miR-767-5p, hsa-miR-6797-5p, hsa-miR-20b-5p, hsa-miR-7-5p, hsa-miR-29c-3p, hsa-miR-6130, hsa-miR-765, hsa-miR-6778-3p, hsa-miR-4524b-3p, hsa-miR-6821-3p, hsa-miR-4745-5p, hsa-miR-519d-3p, hsa-miR-4731-3p, hsa-miR-124-3p, hsa-miR-1910-3p, hsa-miR-520e-3p, hsa-miR-106a-5p, hsa-miR-196a-3p, hsa-miR-4784,
hsa-miR-1976, hsa-miR-520g-3p, hsa-miR-4449, hsa-miR-5047

microRNA set: uridine transport (GO:0015862)
